Phenotype: Wormian bones
Species: Homo sapiens
Database: Human Phenotype Ontology gene annotations
Description: The presence of extra bones within a cranial suture. Wormian bones are irregular isolated bones which appear in addition to the usual centers of ossification of the cranium.
Identifier: HP:0002645
Synonyms: Extra bones within cranial sutures; Intra sutural bones; Intrasutural bones; Islands of bone within cranial sutures
Parent terms: is a Abnormality of cranial sutures

Genes with this phenotype in their diseases (62):
- AFF4 (ALF transcription elongation factor 4): Cognitive impairment-coarse facies-heart defects-obesity-pulmonary involvement-short stature-skeletal dysplasia syndrome (ORPHA:444077, occasional)
- AIFM1 (apoptosis inducing factor mitochondria associated 1): spondyloepimetaphyseal dysplasia, Bieganski type (OMIM:300232)
- ALDH18A1 (aldehyde dehydrogenase 18 family member A1): cutis laxa, autosomal dominant 3 (OMIM:616603, 2/7); ALDH18A1-related de Barsy syndrome (OMIM:219150); Autosomal dominant cutis laxa (ORPHA:90348, very rare)
- ARID2 (AT-rich interaction domain 2): Coffin-Siris syndrome 6 (OMIM:617808, 2/4)
- ATP6V0A2 (ATPase H+ transporting V0 subunit a2): Wrinkly skin syndrome (ORPHA:2834, very frequent); wrinkly skin syndrome (OMIM:278250)
- ATP7A (ATPase copper transporting alpha): Menkes disease (OMIM:309400); Menkes disease (ORPHA:565, frequent)
- BCL11B (BCL11 transcription factor B): immunodeficiency 49 (OMIM:617237)
- BMP1 (bone morphogenetic protein 1): osteogenesis imperfecta type 13 (OMIM:614856, 2/2)
- CCDC134 (coiled-coil domain containing 134): osteogenesis imperfecta, type XXII (OMIM:619795, 3/3)
- CHD4 (chromodomain helicase DNA binding protein 4): Sifrim-Hitz-Weiss syndrome (OMIM:617159, 1/5)
- COL1A1 (collagen type I alpha 1 chain): osteogenesis imperfecta type 3 (OMIM:259420); osteogenesis imperfecta type 1 (OMIM:166200); osteogenesis imperfecta type 2 (OMIM:166210); 2 more
- COL1A2 (collagen type I alpha 2 chain): osteogenesis imperfecta type 3 (OMIM:259420); Ehlers-Danlos syndrome, arthrochalasia type, 2 (OMIM:617821); osteogenesis imperfecta type 2 (OMIM:166210); 2 more
- CREB3L1 (cAMP responsive element binding protein 3 like 1): osteogenesis imperfecta type 16 (OMIM:616229, 1/1)
- CRTAP (cartilage associated protein): Cole-Carpenter syndrome (ORPHA:2050, frequent); osteogenesis imperfecta type 7 (OMIM:610682, 2/4)
- CTSK (cathepsin K): pycnodysostosis (OMIM:265800); Pycnodysostosis (ORPHA:763, occasional)
- DLK1 (delta like non-canonical Notch ligand 1): Kagami-Ogata syndrome due to paternal uniparental disomy of chromosome 14 (ORPHA:96334, occasional)
- ELN (elastin): Autosomal dominant cutis laxa (ORPHA:90348, very rare)
- ERI1 (exoribonuclease 1): spondyloepimetaphyseal dysplasia, Guo-Campeau type (OMIM:620663, 1/1)
- FBLN5 (fibulin 5): Autosomal dominant cutis laxa (ORPHA:90348, very rare)
- FKBP10 (FKBP prolyl isomerase 10): Bruck syndrome (ORPHA:2771, very frequent); osteogenesis imperfecta type 11 (OMIM:610968, 3/19)
- FLNA (filamin A): otopalatodigital syndrome type 2 (OMIM:304120, 1/1)
- GINS3 (GINS complex subunit 3): Meier-Gorlin syndrome 9 (OMIM:621512, 1/1)
- GNPNAT1 (glucosamine-phosphate N-acetyltransferase 1): rhizomelic dysplasia, Ain-Naz type (OMIM:619598, 1/1)
- HPGD (15-hydroxyprostaglandin dehydrogenase): hypertrophic osteoarthropathy, primary, autosomal recessive, 1 (OMIM:259100)
- HSPG2 (heparan sulfate proteoglycan 2): Schwartz-Jampel syndrome (ORPHA:800, occasional)
- IFITM5 (interferon induced transmembrane protein 5): osteogenesis imperfecta type 5 (OMIM:610967, 5/7)
- KDELR2 (KDEL endoplasmic reticulum protein retention receptor 2): osteogenesis imperfecta, type 21 (OMIM:619131, 1/2)
- KIF1A (kinesin family member 1A): Hereditary sensory and autonomic neuropathy type 2 (ORPHA:970, very frequent)
- LEMD2 (LEM domain nuclear envelope protein 2): Marbach-Rustad progeroid syndrome (OMIM:619322, 1/2)
- LMNA (lamin A/C): mandibuloacral dysplasia with type A lipodystrophy (OMIM:248370, 1/1); Mandibuloacral dysplasia with type A lipodystrophy (ORPHA:90153, very frequent)
- LRP5 (LDL receptor related protein 5): Osteoporosis-pseudoglioma syndrome (ORPHA:2788, occasional)
- MEG3 (maternally expressed 3): Kagami-Ogata syndrome due to paternal uniparental disomy of chromosome 14 (ORPHA:96334, occasional)
- MESD (mesoderm development LRP chaperone): osteogenesis imperfecta, type 20 (OMIM:618644, 2/5)
- MSX2 (msh homeobox 2): parietal foramina 1 (OMIM:168500, 1/10); craniosynostosis 2 (OMIM:604757, 1/8)
- NEK1 (NIMA related kinase 1): orofaciodigital syndrome II (OMIM:252100, occasional)
- NFIX (nuclear factor I X): Marshall-Smith syndrome (OMIM:602535, 1/2)
- NOTCH2 (notch receptor 2): acroosteolysis dominant type (OMIM:102500, 9/9); Hajdu-Cheney syndrome (ORPHA:955, frequent)
- NOTCH3 (notch receptor 3): lateral meningocele syndrome (OMIM:130720, 2/4); Lateral meningocele syndrome (ORPHA:2789, very frequent)
- P3H1 (prolyl 3-hydroxylase 1): osteogenesis imperfecta type 8 (OMIM:610915, 1/5)
- P4HB (prolyl 4-hydroxylase subunit beta): Cole-Carpenter syndrome 1 (OMIM:112240, 1/2); Cole-Carpenter syndrome (ORPHA:2050, frequent)
- PAM16 (presequence translocase associated motor 16): autosomal recessive spondylometaphyseal dysplasia, Megarbane type (OMIM:613320)
- PDGFRB (platelet derived growth factor receptor beta): acroosteolysis-keloid-like lesions-premature aging syndrome (OMIM:601812, 1/4)
- PLOD2 (procollagen-lysine,2-oxoglutarate 5-dioxygenase 2): Bruck syndrome (ORPHA:2771, very frequent); Bruck syndrome 2 (OMIM:609220)
- POGZ (pogo transposable element derived with ZNF domain): intellectual disability-microcephaly-strabismus-behavioral abnormalities syndrome (OMIM:616364, 1/5)
- PPIB (peptidylprolyl isomerase B): osteogenesis imperfecta type 9 (OMIM:259440, 1/1)
- PRKG2 (protein kinase cGMP-dependent 2): spondylometaphyseal dysplasia, pagnamenta type (OMIM:619638, 1/1)
- PYCR1 (pyrroline-5-carboxylate reductase 1): autosomal recessive cutis laxa type 2B (OMIM:612940, 1/2)
- RETREG1 (reticulophagy regulator 1): Hereditary sensory and autonomic neuropathy type 2 (ORPHA:970, very frequent)
- RTL1 (retrotransposon Gag like 1): Kagami-Ogata syndrome due to paternal uniparental disomy of chromosome 14 (ORPHA:96334, occasional)
- RUNX2 (RUNX family transcription factor 2): cleidocranial dysplasia 1 (OMIM:119600); Cleidocranial dysplasia (ORPHA:1452, very frequent)
- SCN9A (sodium voltage-gated channel alpha subunit 9): Hereditary sensory and autonomic neuropathy type 2 (ORPHA:970, very frequent)
- SEC24D (SEC24 homolog D, COPII component): Cole-Carpenter syndrome (ORPHA:2050, frequent); Cole-Carpenter syndrome 2 (OMIM:616294, 3/5)
- SETBP1 (SET binding protein 1): Schinzel-Giedion midface retraction syndrome (OMIM:269150); Schinzel-Giedion syndrome (ORPHA:798, occasional)
- SFRP4 (secreted frizzled related protein 4): Pyle disease (ORPHA:3005, occasional)
- SH3PXD2B (SH3 and PX domains 2B): Frank-Ter Haar syndrome (OMIM:249420)
- SMO (smoothened, frizzled class receptor): Curry-Jones syndrome (OMIM:601707, 1/10)
- SP7 (Sp7 transcription factor): osteogenesis imperfecta type 12 (OMIM:613849, 1/1)
- TAPT1 (transmembrane anterior posterior transformation 1): complex lethal osteochondrodysplasia (OMIM:616897)
- TENT5A (terminal nucleotidyltransferase 5A): osteogenesis imperfecta, type 18 (OMIM:617952, 3/4)
- THRA (thyroid hormone receptor alpha): congenital nongoitrous hypothyroidism 6 (OMIM:614450)
- WNK1 (WNK lysine deficient protein kinase 1): Hereditary sensory and autonomic neuropathy type 2 (ORPHA:970, very frequent)
- ZMPSTE24 (zinc metallopeptidase STE24): mandibuloacral dysplasia with type B lipodystrophy (OMIM:608612)

Genes in whose patients this phenotype was looked for and not seen (3):
- ERI1 : Hoxha-Aliu syndrome (OMIM:620662, 0/3)
- GORAB (golgin, RAB6 interacting): geroderma osteodysplasticum (OMIM:231070, 0/4)
- TMEM38B (transmembrane protein 38B): osteogenesis imperfecta type 14 (OMIM:615066, 0/3)
